# GOBP_MONOATOMIC_ANION_HOMEOSTASIS

Organism: Homo sapiens
Source: MSigDB 2026.2.Hs, GO biological process

monoatomic anion homeostasis

Members (13):
- CA12 (carbonic anhydrase 12)
- CPS1 (carbamoyl-phosphate synthase 1)
- FASLG (Fas ligand)
- KCNE3 (potassium voltage-gated channel subfamily E regulatory subunit 3)
- KCNQ1 (potassium voltage-gated channel subfamily Q member 1)
- OTC (ornithine transcarbamylase)
- SLC12A2 (solute carrier family 12 member 2)
- SLC12A4 (solute carrier family 12 member 4)
- SLC12A5 (solute carrier family 12 member 5)
- SLC12A6 (solute carrier family 12 member 6)
- STK39 (serine/threonine kinase 39)
- TBXAS1 (thromboxane A synthase 1)
- WNK4 (WNK lysine deficient protein kinase 4)

Exact source: GO:0055081
